GO term: retinoic acid metabolic process
Species: Sus scrofa
Database: Gene Ontology annotations
Description: The chemical reactions and pathways involving retinoic acid, one of the three components that makes up vitamin A.
Identifier: GO:0042573
Synonyms: retinoic acid metabolism; vitamin A1 acid metabolic process; vitamin A1 acid metabolism
Parent terms: is a retinoid metabolic process; is a monocarboxylic acid metabolic process; is a hormone metabolic process
Child terms with annotated genes: retinoic acid biosynthetic process (5); retinoic acid catabolic process (4); 9-cis-retinoic acid metabolic process (4)
Aspect: biological process
Evidence codes: IBA biological aspect of ancestor; IEA electronic annotation

Genes annotated directly (7):
- CYP26B1 (cytochrome P450 family 26 subfamily B member 1): involved in, IEA
- A0A287APX3: involved in, IBA
- ALDH1A3 (aldehyde dehydrogenase 1 family member A3): involved in, IEA
- LOC100512795 (all-trans-retinol dehydrogenase [NAD(+)] ADH7): involved in, IBA
- ALDH8A1 (aldehyde dehydrogenase 8 family member A1): involved in, IBA; IEA
- ADH1C (alcohol dehydrogenase 1C (class I), gamma polypeptide): involved in, IBA
- CYP26A1 (cytochrome P450 family 26 subfamily A member 1): involved in, IEA

Further genes annotated to more specific terms (6):
RBP1, CYP2W1, DHRS9, CYP26C1, ALDH1A2, ALDH1A1
